Organism: Escherichia coli K-12
Source: Gene Ontology annotations
Aspect: molecular function
Evidence codes: RCA reviewed computational analysis

Genes annotated directly (2):
- gudP (galactarate/D-glucarate transporter GudP): enables, RCA PMID:9529885
- garP (galactarate/D-glucarate transporter GarP): enables, RCA PMID:9529885

Further genes annotated to more specific terms (2):
trkH, trkG

GO term: monoatomic anion:monoatomic cation symporter activity
Enables the transfer of a solute or solutes from one side of a membrane to the other according to the reaction: anion(out) + cation(out) = anion(in) + cation(in).
Identifier: GO:0015296
Parent terms: is a monoatomic anion transmembrane transporter activity; is a solute:monoatomic cation symporter activity
Child terms with annotated genes: chloride:monoatomic cation symporter activity (2)
